Organism: Mus musculus
Source: miEAA, miRWalk GO mature

microRNAs (3):
mmu-miR-124-3p, mmu-miR-155-5p, mmu-miR-30e-5p

microRNA set: GO0070513 death domain binding
